Organism: Mus musculus
Source: Rat Genome Database disease ontology annotations
Evidence codes: IAGP association of genotype and phenotype; ISO sequence orthology

Genes annotated directly (2):
- Idua (iduronidase, alpha-L): ISO from ClinVar PMID:12203999
- Ids (iduronate 2-sulfatase): IAGP from MouseDO; ISO from CTD; ISO from OMIM; 3 more

Disease: mucopolysaccharidosis II
A mucopolysaccharidosis characterized by a deficiency of the lysosomal enzyme iduronate sulfatase.
Identifier: DOID:12799
Synonyms: deficiency of iduronate-2-sulphatase; Hunter's syndrome; Hunter syndrome; Hunter syndrome, gargoylism; I2S Deficiency; IDS deficiency
Parent terms: is a mucopolysaccharidosis; is a X-Linked Intellectual Developmental Disorders
